Transcription factor: FOXO1 (forkhead box O1)
Species: Homo sapiens
Database: ChEA3 tissue library, heart
Content: genes co-expressed with the factor in samples of this tissue

Co-expressed genes (300):
CD93, EFCAB14, ERG, MGAT4A, MTMR10, CNOT6L, TACC1, SNTB2, BMPR2, ELK4, TCF4, PECAM1, NFIB, YTHDC2, TMCC3, ADGRL4, RBMS3, NR5A2, GIMAP8, EXOC8, ANGPT2, CAV1, LONRF3, CALCRL, ELF1,
NCK1, AC013474.4, GLCE, CDH5, MYCT1, TNRC18P1, PTPRB, RALGAPA2, RAB30, SEC14L1, SULT1B1, SAMD8, MYCBP2, DOCK9, CCNH, FAM124B, EMCN, FLI1, TGFBR2, LDB2, ZC3H12C, KIF16B, IL6ST, FAM120C, B3GNT5,
PRR29, PREX2, PDE12, ARID4A, PLSCR1, RP11-2H8.4, PARP14, TGFBR3, VCPIP1, PPARG, GIGYF2, AC003080.4, RLIMP1, FNDC3B, PHC3, ACVRL1, AFF1, HOOK3, FOXO3, RNF19A, PURA, FGD4, PP2D1, TM6SF1, USF3,
TM4SF18, GOLGA6L22, AHCTF1, CCDC50, RP11-460N11.2, RDX, HLA-V, PDE7B, LRRC70, PLEKHA3, AEBP2, AC007790.4, RAC1P2, STYX, DDX59, CARD8, TRIM38, EXOSC3P1, PLEKHG1, PALMD, DIAPH2, MAP2, SECISBP2L, NAA30, RP11-182I10.2,
PLD1, RNF133, CCDC186, PIK3CA, EEA1, RP11-566K19.12, FBXL3, CPNE8, ZFP91, C3orf49, CDK17, RP11-426K3.1, CYRIA, WHAMMP2, PTPDC1, RP13-210D15.8, KMT2E, FCHO2, MROH2B, ETFBKMT, RP11-157L3.11, IPO8, RP11-280O24.3, CCDC68, DPP8,
LRCH1, ZNF507, MTND4P23, XKR9, SH3D19, ASXL2, SPRY1, SMARCA2, FEM1C, LATS2, RAB33B, ZBTB16, NFIA, AGFG1, USP38, CACUL1, HMGB3P10, GK5, CRYBG1, RP11-173A8.2, ELK3, ARHGAP29, RP4-814D15.2, BNIP3P4, NAPG,
FAM169BP, BMX, AGBL3, PTPRE, SCD5, PRXL2C, MTUS1, RP11-775J23.2, GIMAP4, RASAL2, KLHL36, GIPC2, DPY19L1, MOBP, SSH2, ZZEF1, OR11A1, HIPK1, USP8, OTULIN, ESYT2, TBC1D30, ART4, SOS1, TBCCD1,
RP11-791G16.2, TJP2, HOXB13, XIAP, ABCA6, PTGER4, RP11-456P18.2, ONECUT3, CRCP, RBMS1P1, GCFC2, KLF7, SH3BP2, CCDC27, QTMAN, RP5-1049G16.4, TMEM33, THSD7A, RPL7P18, SLFN11, GRAMD1C, GALNT4, DDX60L, EPAS1, AC073109.2,
AKAP11, RP11-211A18.2, CLEC14A, RORA, RPS23P8, MIA3, PABIR1, FOXN2, TEX56P, ASH1L, ZNF585B, LY75, UBE4A, ARMC8, FOSL1P1, RHOJ, ZNF962P, NUFIP2, ACER2, MTCO1P25, DNAJB4, MMGT1, RHOB, ZXDB, PCDHB16,
RPL29P11, C8orf44, MBNL2, ABCA5, S1PR1, TRMT10B, BICRAL, ECPAS, UTRN, MPIG6B, GJA1P1, AGO3, CSTF2T, RPL9P32, MAOA, RGR, CYLC2, CASP12, MTND5P14, ZNF619, MIDEAS, RNF168, RP11-106E7.1, ATRX, PLPP3,
FHIP2A, ADGRF5, ETV3, IMPG2, PRKAR2A, ARHGEF7, PDE8A, TMOD2, RP11-298A10.1, FNBP1L, SLC49A4, CD109, RP11-111F16.2, SUMO2P1, ZMYM6, CHST15, MC2R, SAV1, SMC5, NOSTRIN, MRTFB, RP11-693N9.2, MUC15, HNRNPA1P10, GFOD2,
RP11-631M21.7, PEX13, DCUN1D3, VPS13D, AKNAD1, MPZL2, PRAMEF1, TMEM192, TMCC1, GIMAP6, SETD7, LPCAT2, INO80D, HSP90B2P, CYCSP45, MTATP6P15, ARID4B, CPM, LAMA4, ATP5MGL, AR, SPRY3, PSME4, HHIP, STK3
